Organism: Homo sapiens
Source: miEAA, miRTarBase mature

microRNAs (11):
- hsa-miR-3137
- hsa-miR-335-5p
- hsa-miR-513c-3p
- hsa-miR-4743-3p
- hsa-miR-4732-5p
- hsa-miR-513a-3p
- hsa-miR-6832-5p
- hsa-miR-3606-3p
- hsa-miR-20b-3p
- hsa-miR-3686
- hsa-miR-4652-3p

microRNA set: TNNC1
